microRNA set: Cataract
Species: Homo sapiens
Database: miEAA, HMDD precursor

microRNAs (6):
- hsa-mir-675
- hsa-mir-184
- hsa-mir-34a
- hsa-mir-326
- hsa-mir-15a
- hsa-mir-589
